GO term: glycerol-3-phosphate O-acyltransferase activity
Species: Escherichia coli K-12
Database: Gene Ontology annotations
Description: Catalysis of the reaction: an acyl-CoA + sn-glycerol 3-phosphate = a 1-acyl-sn-glycero-3-phosphate + CoA.
Identifier: GO:0004366
Parent terms: is a acyltransferase activity, transferring groups other than amino-acyl groups
Aspect: molecular function
Evidence codes: EXP inferred from experiment; IBA biological aspect of ancestor; IEA electronic annotation; IMP mutant phenotype

Genes annotated directly (2):
- plsB (glycerol-3-phosphate 1-O-acyltransferase): enables, EXP PMID:10231527; IMP PMID:6251087; IEA; IBA
- plsY (putative glycerol-3-phosphate acyltransferase): enables, IEA
